Organism: Homo sapiens
Source: Rat Genome Database disease ontology annotations
Evidence codes: EXP inferred from experiment; IAGP association of genotype and phenotype

Genes annotated directly (9):
- CAD (carbamoyl-phosphate synthetase 2, aspartate transcarbamylase, and dihydroorotase): EXP from CTD PMID:38827
- GATA1 (GATA binding protein 1): IAGP from ClinVar PMID:11809723; IAGP from ClinVar PMID:16103636; IAGP from ClinVar PMID:16783379; 2 more
- RPL11 (ribosomal protein L11): IAGP from ClinVar; IAGP from ClinVar PMID:19061985
- RPL19 (ribosomal protein L19): IAGP from ClinVar PMID:28492532
- RPS17 (ribosomal protein S17): IAGP from ClinVar PMID:25741868
- RPS19 (ribosomal protein S19): IAGP from ClinVar PMID:10590074; IAGP from ClinVar PMID:10753603; IAGP from ClinVar PMID:18768533; 3 more
- RPS24 (ribosomal protein S24): IAGP from ClinVar PMID:19689926; IAGP from ClinVar PMID:28492532
- RPS26 (ribosomal protein S26): IAGP from ClinVar PMID:20116044
- UMPS (uridine monophosphate synthetase): EXP from CTD PMID:38827

Further genes annotated to more specific terms (80):
- KLF1 (KLF transcription factor 1)
- RPS15A (ribosomal protein S15a)
- SPATA2L (spermatogenesis associated 2 like)
- FANCD2 (FA complementation group D2)
- FANCC (FA complementation group C)
- GSTT1 (glutathione S-transferase theta 1)
- BRIP1 (BRCA1 interacting DNA helicase 1)
- ADA2 (adenosine deaminase 2)
- RAD51C (RAD51 paralog C)
- UBE2T (ubiquitin conjugating enzyme E2 T)
- FAAP100 (FA core complex associated protein 100)
- FANCG (FA complementation group G)
- FANCI (FA complementation group I)
- RPS10 (ribosomal protein S10)
- HIRA (histone cell cycle regulator)
- BRCA1 (BRCA1 DNA repair associated)
- TSR2 (TSR2 ribosome maturation factor)
- RPL31 (ribosomal protein L31)
- GSTM1 (glutathione S-transferase mu 1)
- RPL15 (ribosomal protein L15)
- ZNF276 (zinc finger protein 276)
- PEX5 (peroxisomal biogenesis factor 5)
- RPL35A (ribosomal protein L35a)
- ZNF780B (zinc finger protein 780B)
- RPL9 (ribosomal protein L9)
- MX1 (MX dynamin like GTPase 1)
- FANCL (FA complementation group L)
- FLVCR1 (FLVCR choline and heme transporter 1)
- POLG (DNA polymerase gamma, catalytic subunit)
- EPO (erythropoietin)
- RPS28 (ribosomal protein S28)
- DIPK1A (divergent protein kinase domain 1A)
- FANCF (FA complementation group F)
- FLT3LG (fms related receptor tyrosine kinase 3 ligand)
- FANCA (FA complementation group A)
- LOC112486223
- AOPEP (aminopeptidase O (putative))
- SLX4 (SLX4 structure-specific endonuclease subunit)
- ZNF469 (zinc finger protein 469)
- PCNT (pericentrin)
- ERCC4 (ERCC excision repair 4, endonuclease catalytic subunit)
- FANCD2OS (FANCD2 opposite strand)
- DYRK1B (dual specificity tyrosine phosphorylation regulated kinase 1B)
- RPL4 (ribosomal protein L4)
- LOC107303338
- BRCA2 (BRCA2 DNA repair associated)
- GH1 (growth hormone 1)
- HEATR3 (HEAT repeat containing 3)
- RPSA (ribosomal protein SA)
- PHLDB1 (pleckstrin homology like domain family B member 1)
- PRF1 (perforin 1)
- RPS7 (ribosomal protein S7)
- USP1 (ubiquitin specific peptidase 1)
- ZNF699 (zinc finger protein 699)
- MAD2L2 (mitotic arrest deficient 2 like 2)
- PALB2 (partner and localizer of BRCA2)
- VRK2 (VRK serine/threonine kinase 2)
- FANCB (FA complementation group B)
- RPS29 (ribosomal protein S29)
- RPL35 (ribosomal protein L35)
- RPL5 (ribosomal protein L5)
- RPL18 (ribosomal protein L18)
- RPL26 (ribosomal protein L26)
- FANCE (FA complementation group E)
- RAD51 (RAD51 recombinase)
- XRCC2 (X-ray repair cross complementing 2)
- FANCM (FA complementation group M)
- HAMP (hepcidin antimicrobial peptide)
- RPL27 (ribosomal protein L27)
- RPS20 (ribosomal protein S20)
- IL10 (interleukin 10)
- IFNG (interferon gamma)
- RPS27 (ribosomal protein S27)
- DCLRE1B (DNA cross-link repair 1B)
- TNF (tumor necrosis factor)
- POLGARF (POLG alternative reading frame)
- RFWD3 (ring finger and WD repeat domain 3)
- HLA-DQB1 (major histocompatibility complex, class II, DQ beta 1)
- IKZF1 (IKAROS family zinc finger 1)
- HLA-DRB1 (major histocompatibility complex, class II, DR beta 1)

Disease: congenital hypoplastic anemia
An aplastic anemia that is characterized by insufficient production of red blood cells, usually seen in the first year of life.
Identifier: DOID:1342
Synonyms: congenital aplastic anaemia; congenital aplastic anemia; congenital hypoplastic anaemia; congenital hypoplastic anemias
Parent terms: is a physical disorder; is a aplastic anemia
Child terms with annotated genes: pure red-cell aplasia (42); Fanconi anemia (45)
